Organism: Schizosaccharomyces pombe
Source: Gene Ontology annotations
Aspect: molecular function
Evidence codes: IBA biological aspect of ancestor; IEA electronic annotation

Genes annotated directly (1):
- uap1: enables, IEA; IBA

GO term: UDP-N-acetylglucosamine diphosphorylase activity
Catalysis of the reaction: N-acetyl-alpha-D-glucosamine 1-phosphate + UTP = diphosphate + UDP-N-acetyl-alpha-D-glucosamine.
Identifier: GO:0003977
Synonyms: UDP-N-acetylglucosamine pyrophosphorylase activity
Parent terms: is a uridylyltransferase activity
